Organism: Homo sapiens
Source: Probes & Drugs

Targets (5):
- ABL1 (ABL proto-oncogene 1, non-receptor tyrosine kinase): biochemical pActivity 7.92
- MAPK14 (mitogen-activated protein kinase 14): biochemical pActivity 6.52
- PDGFRA (platelet derived growth factor receptor alpha): biochemical pActivity 6.51
- PDGFRB (platelet derived growth factor receptor beta): biochemical pActivity 6.51
- SRC (SRC proto-oncogene, non-receptor tyrosine kinase): biochemical pActivity 6.67

Compound: PD083714
